amnioserosa formation
Drosophila melanogaster, Gene Ontology annotations

Formation of the amnioserosa, an epithelium that occupies a hole in the embryonic dorsal epidermis. This occurs by the transformation of a narrow strip of cells at the dorsal midline of the blastoderm from columnar to squamous cells, accompanied by a lateral shift.

Identifier: GO:0007378
Parent terms: is a anatomical structure formation involved in morphogenesis; part of gastrulation involving germ band extension
Aspect: biological process
Evidence codes: IMP mutant phenotype; TAS traceable author statement

Genes annotated directly (8):
- zen (zerknullt): involved in, TAS PMID:14642751
- scw (screw): involved in, IMP PMID:7958918; IMP PMID:9827802
- srw (shrew): involved in, IMP PMID:1765005
- tsg (twisted gastrulation): involved in, IMP PMID:11260716
- tld (tolloid): involved in, IMP PMID:11260716
- tkv (thickveins): involved in, IMP PMID:9827802
- dpp (decapentaplegic): involved in, IMP PMID:8330541; IMP PMID:9827802
- sog (short gastrulation): involved in, IMP PMID:11260716
